# interphase microtubule organizing center

Organism: Candida parapsilosis CDC317
Source: Gene Ontology annotations
Aspect: cellular component
Evidence codes: IEA electronic annotation

A microtubule organizing center found in interphase cells, which organize a longitudinal array of three to five MT bundles from the nuclear envelope during interphase. Each MT bundle is composed of two to seven MTs arranged in an antiparallel configuration, with the dynamic MT plus ends extending toward the cell tips and stable minus ends near the nucleus.

Genes annotated directly (2):
- CPAR2_204760 (uncharacterized protein): located in, IEA
- TUB4 (gamma-tubulin): located in, IEA

Identifier: GO:0031021
Synonyms: iMTOC; interphase microtubule organising center; interphase MTOC
Parent terms: is a microtubule organizing center
